Buchnera aphidicola str. Sg (Schizaphis graminum): curated Gene Ontology annotations
Source: UniProt-GOA
Evidence codes: ISS sequence or structural similarity

(S)-2-(5-amino-1-(5-phospho-D-ribosyl)imidazole-4-carboxamido) succinate lyase (fumarate-forming) activity (molecular function, GO:0070626)
- purB (Adenylosuccinate lyase): enables, ISS

23S rRNA pseudouridine(1911/1915/1917) synthase activity (molecular function, GO:0160140)
- rluD (Ribosomal large subunit pseudouridine synthase D): enables, ISS

3-oxoacyl-[acyl-carrier-protein] synthase activity (molecular function, GO:0004315)
- fabB (3-oxoacyl-[acyl-carrier-protein] synthase 1): enables, ISS

4 iron, 4 sulfur cluster binding (molecular function, GO:0051539)
- hemW (Heme chaperone HemW): enables, ISS

5'-3' DNA helicase activity (molecular function, GO:0043139)
- dnaB (Replicative DNA helicase DnaB): enables, ISS

5'-deoxyribose-5-phosphate lyase activity (molecular function, GO:0051575)
- sbcB (Exodeoxyribonuclease I): enables, ISS

8-oxo-7,8-dihydrodeoxyguanosine triphosphate pyrophosphatase activity (molecular function, GO:0035539)
- mutT (8-oxo-dGTP diphosphatase): enables, ISS

ATP hydrolysis activity (molecular function, GO:0016887)
- dnaB: enables, ISS
- dnaC (Replicative helicase loader DnaC): enables, ISS

FMN adenylyltransferase activity (molecular function, GO:0003919)
- ribF (Bifunctional riboflavin kinase/FMN adenylyltransferase): enables, ISS

N6-(1,2-dicarboxyethyl)AMP AMP-lyase (fumarate-forming) activity (molecular function, GO:0004018)
- purB: enables, ISS

NAD binding (molecular function, GO:0051287)
- gapA (Glyceraldehyde-3-phosphate dehydrogenase): enables, ISS

NAD+ binding (molecular function, GO:0070403)
- thrA (Bifunctional aspartokinase/homoserine dehydrogenase): enables, ISS

NADH-dependent peroxiredoxin activity (molecular function, GO:0102039)
- BUsg_176 (Alkyl hydroperoxide reductase C): enables, ISS

aspartate kinase activity (molecular function, GO:0004072)
- thrA: enables, ISS

chorismate mutase activity (molecular function, GO:0004106)
- pheA (Bifunctional chorismate mutase/prephenate dehydratase): enables, ISS

cytochrome bo3 ubiquinol oxidase activity (molecular function, GO:0009486)
- cyoB (Cytochrome bo(3) ubiquinol oxidase subunit 1): enables, ISS

dihydrofolate synthase activity (molecular function, GO:0008841)
- folC (Dihydrofolate synthase/folylpolyglutamate synthase): enables, ISS

dihydrolipoyllysine-residue succinyltransferase activity (molecular function, GO:0004149)
- sucB (Dihydrolipoyllysine-residue succinyltransferase component of 2-oxoglutarate dehydrogenase complex): enables, ISS

enoyl-[acyl-carrier-protein] reductase (NADH) activity (molecular function, GO:0004318)
- fabI (Enoyl-[acyl-carrier-protein] reductase [NADH] FabI): enables, ISS

ferredoxin-NADP+ reductase activity (molecular function, GO:0004324)
- fpr (Flavodoxin/ferredoxin--NADP reductase): enables, ISS

flavin transferase activity (molecular function, GO:7770036)
- apbE (FAD:protein FMN transferase): enables, ISS

glyceraldehyde-3-phosphate dehydrogenase (NAD+) (phosphorylating) activity (molecular function, GO:0004365)
- gapA: enables, ISS

guanine phosphoribosyltransferase activity (molecular function, GO:0052657)
- hpt (Hypoxanthine phosphoribosyltransferase): enables, ISS

homoserine dehydrogenase activity (molecular function, GO:0004412)
- thrA: enables, ISS

hypoxanthine phosphoribosyltransferase activity (molecular function, GO:0004422)
- hpt: enables, ISS

identical protein binding (molecular function, GO:0042802)
- fabI: enables, ISS

inositol monophosphate phosphatase activity (molecular function, GO:0052834)
- suhB (Nus factor SuhB): enables, ISS

magnesium ion binding (molecular function, GO:0000287)
- sbcB: enables, ISS

methylenetetrahydrofolate reductase (NADH) activity (molecular function, GO:0106312)
- metF (5,10-methylenetetrahydrofolate reductase): enables, ISS

oxoglutarate dehydrogenase (succinyl-transferring) activity (molecular function, GO:0004591)
- sucA (2-oxoglutarate dehydrogenase E1 component): enables, ISS

phosphoenolpyruvate-protein phosphotransferase activity (molecular function, GO:0008965)
- ptsI (Phosphoenolpyruvate-protein phosphotransferase): enables, ISS

phosphogluconate dehydrogenase (decarboxylating) activity (molecular function, GO:0004616)
- gnd (6-phosphogluconate dehydrogenase, decarboxylating): enables, ISS

prephenate dehydratase activity (molecular function, GO:0004664)
- pheA: enables, ISS

riboflavin kinase activity (molecular function, GO:0008531)
- ribF: enables, ISS

serine-type endopeptidase activity (molecular function, GO:0004252)
- htrA (Probable periplasmic serine endoprotease DegP-like): enables, ISS

single-stranded DNA 3'-5' DNA exonuclease activity (molecular function, GO:0008310)
- sbcB: enables, ISS

single-stranded DNA binding (molecular function, GO:0003697)
- sbcB: enables, ISS

tetrahydrofolylpolyglutamate synthase activity (molecular function, GO:0004326)
- folC: enables, ISS

thioredoxin-dependent peroxiredoxin activity (molecular function, GO:0140824)
- bcp (Putative peroxiredoxin bcp): enables, ISS

transaldolase activity (molecular function, GO:0004801)
- tal (Transaldolase): enables, ISS

DNA catabolic process (biological process, GO:0006308)
- sbcB: involved in, ISS

L-lysine biosynthetic process (biological process, GO:0009085)
- thrA: involved in, ISS

L-methionine biosynthetic process (biological process, GO:0071265)
- thrA: involved in, ISS

L-threonine biosynthetic process (biological process, GO:0009088)
- thrA: involved in, ISS

biotin biosynthetic process (biological process, GO:0009102)
- fabI: involved in, ISS

fatty acid elongation (biological process, GO:0030497)
- fabI: involved in, ISS

pentose-phosphate shunt (biological process, GO:0006098)
- gnd: involved in, ISS

porphyrin-containing compound biosynthetic process (biological process, GO:0006779)
- hemW: involved in, ISS

cytoplasm (cellular component, GO:0005737)
- hemW: located in, ISS
- pheA: located in, ISS
- BUsg_176: located in, ISS
- rluD: located in, ISS
- fpr: located in, ISS
- fabB: located in, ISS
- dnaN (Beta sliding clamp): located in, ISS
- suhB: located in, ISS

outer membrane-bounded periplasmic space (cellular component, GO:0030288)
- htrA: located in, ISS

periplasmic space (cellular component, GO:0042597)
- znuA (High-affinity zinc uptake system protein ZnuA): located in, ISS

plasma membrane (cellular component, GO:0005886)
- ppiD (Periplasmic chaperone PpiD): located in, ISS
- apbE: located in, ISS
- glpF (Glycerol uptake facilitator protein): located in, ISS
- yajC (Sec translocon accessory complex subunit YajC): located in, ISS
- BUsg_583 (Ancillary SecYEG translocon subunit): located in, ISS
- mtlA (PTS system mannitol-specific EIICBA component): located in, ISS
